Organism: Caenorhabditis elegans
Source: Gene Ontology annotations
Aspect: biological process
Evidence codes: IBA biological aspect of ancestor; ISS sequence or structural similarity

Genes annotated directly (1):
- miro-1 (Mitochondrial Rho GTPase 1): involved in, ISS; IBA

Further genes annotated to more specific terms (3):
arp-11, unc-116, Y67A10A.7

GO term: mitochondrion transport along microtubule
The directed movement of a mitochondrion along a microtubule, mediated by motor proteins.
Identifier: GO:0047497
Synonyms: mitochondrial migration along microtubule; mitochondrial transport along microtubule
Parent terms: is a establishment of mitochondrion localization, microtubule-mediated; is a organelle transport along microtubule
Child terms with annotated genes: axonal transport of mitochondrion (3)
